SULBENTINE
Homo sapiens, Probes & Drugs

Targets (7):
- HTT (huntingtin): biochemical pActivity 4.5
- KMT2A (lysine methyltransferase 2A): biochemical pActivity 4.7
- LMNA (lamin A/C): biochemical pActivity 7.5
- MEN1 (menin 1): biochemical pActivity 4.7
- OPRD1 (opioid receptor delta 1): biochemical pActivity 4.54
- OPRM1 (opioid receptor mu 1): biochemical pActivity 4.55
- RORC (RAR related orphan receptor C): biochemical pActivity 5.2
